Organism: Homo sapiens
Source: miEAA, NPInter precursor

microRNAs (8):
hsa-mir-150 hsa-mir-216b hsa-mir-137 hsa-mir-148a hsa-mir-148b hsa-mir-122 hsa-mir-32 hsa-mir-6838

microRNA set: TXNIP
